Organism: Rattus norvegicus
Source: miEAA, miRBase Cluster precursor

microRNAs (3):
rno-mir-208a rno-mir-208b rno-mir-3546

microRNA set: chr15 33613435 33639621
